microRNA set: TSC1-TSC2 complex binding (GO:0062078)
Species: Homo sapiens
Database: miEAA, GO Annotations indirect mature

microRNAs (63):
- hsa-miR-524-5p
- hsa-miR-6861-3p
- hsa-miR-494-3p
- hsa-miR-4800-5p
- hsa-miR-4667-3p
- hsa-miR-595
- hsa-miR-4535
- hsa-miR-433-3p
- hsa-miR-1252-3p
- hsa-miR-19b-3p
- hsa-miR-548x-5p
- hsa-miR-4643
- hsa-miR-6883-5p
- hsa-miR-3184-5p
- hsa-miR-4761-3p
- hsa-miR-744-5p
- hsa-miR-6785-5p
- hsa-miR-548f-5p
- hsa-miR-4697-5p
- hsa-miR-6753-5p
- hsa-miR-6848-5p
- hsa-miR-6825-5p
- hsa-miR-4446-5p
- hsa-miR-4755-5p
- hsa-miR-548aj-5p
- hsa-miR-5194
- hsa-miR-19a-3p
- hsa-miR-423-5p
- hsa-miR-3661
- hsa-miR-6734-5p
- hsa-miR-4488
- hsa-miR-466
- hsa-miR-139-3p
- hsa-miR-323a-3p
- hsa-miR-1470
- hsa-miR-1468-3p
- hsa-miR-3175
- hsa-miR-520d-5p
- hsa-miR-548aw
- hsa-miR-766-3p
- hsa-miR-642a-5p
- hsa-miR-648
- hsa-miR-5006-3p
- hsa-miR-1226-3p
- hsa-miR-637
- hsa-miR-600
- hsa-miR-6738-5p
- hsa-miR-6852-5p
- hsa-miR-548g-5p
- hsa-miR-1237-5p
- hsa-miR-659-5p
- hsa-miR-4789-3p
- hsa-miR-4728-5p
- hsa-miR-492
- hsa-miR-8071
- hsa-miR-4685-5p
- hsa-miR-4283
- hsa-miR-6846-5p
- hsa-miR-6837-5p
- hsa-miR-7851-3p
- hsa-miR-149-3p
- hsa-miR-1914-3p
- hsa-miR-631
